filamentous actin
Caenorhabditis elegans, Gene Ontology annotations

A two-stranded helical polymer of the protein actin.

Identifier: GO:0031941
Synonyms: F-actin
Parent terms: is a protein-containing complex; part of actin filament
Aspect: cellular component
Evidence codes: IBA biological aspect of ancestor; IDA direct assay

Genes annotated directly (5):
- alp-1 (LIM zinc-binding domain-containing protein;PDZ and LIM domain protein Zasp): part of, IBA
- exc-6 (Excretory canal abnormal protein 6): part of, IDA (part of excretory cell) PMID:25771894
- mig-10 (Abnormal cell migration protein 10): part of, IDA PMID:16563765
- mlc-4 (Myosin regulatory light chain): part of, IDA PMID:19675126
- ZK1321.4 (PDZ domain-containing protein): part of, IBA
